Lymphocyte Rich Classical Hodgkin Lymphoma
Homo sapiens, DisGeNET, all sources

UMLS: C1266194
Class: Neoplastic Process

Score 0.3 or more (13):
TNFRSF8, CSF3, GATA3, GSTP1, IFNA2, NFKBIA, PTPN1, PVT1, REL, CFLAR, MTHFD2, UGT1A1, KLHDC8B

Score below 0.1, mostly text-mined (2):
FUT4, IGH
